# spastic ataxia 3

Organism: Saccharomyces cerevisiae S288C
Source: Alliance of Genome Resources disease annotations
Evidence codes: IEA electronic annotation

A spastic ataxia that is characterized by cerebellar ataxia, spasticity, hyperreflexia, urinary urgency and dysarthria, has material basis in homozygous or compound heterozygous complex genomic rearrangements involving the MARS2 gene on chromosome 2q33.

Associated genes (1):
- MSM1 (methionine--tRNA ligase MSM1): implicated via orthology, IEA based on MARS2 (Hsa)

Identifier: DOID:0050942
Synonyms: ARSAL; autosomal recessive spastic ataxia; Autosomal Recessive Spastic Ataxia With Leukoencephalopathy; spastic ataxia 3, autosomal recessive; SPAX3
Parent terms: is a autosomal recessive disease; is a spastic ataxia; is a hereditary spastic paraplegia; is a Leukoencephalopathies
